Phenotype: abnormal otic vesicle morphology
Species: Mus musculus
Database: Mouse Genome Informatics, Mammalian Phenotype annotations of single-gene genotypes
Description: any structural anomaly of the paired sacs of invaginated ectoderm that develop into the membraneous labyrinth of the inner ear
Identifier: MP:0009806
Synonyms: abnormal acoustic vesicle morphology; abnormal auditory vesicle morphology; abnormal otocyst morphology
Parent terms: is a abnormal ear development
Child terms with annotated genes: absent otic vesicle (1); small otic vesicle (15); abnormal otic vesicle development (22); increased otic epithelial cell apoptosis (1); decreased otic epithelial cell proliferation (2)

Genes whose perturbation gives this phenotype (10):
- Krit1 (KRIT1, ankyrin repeat containing): Krit1<tm1.1(KOMP)Vlcg>/Krit1<tm1.1(KOMP)Vlcg>
- Hoxa1 (homeobox A1): Hoxa1<tm1Ipc>/Hoxa1<tm1Ipc> PMID:8102800
- Pcnp (PEST proteolytic signal containing nuclear protein): Pcnp<em1(IMPC)Mbp>/Pcnp<em1(IMPC)Mbp>
- Rdh10 (retinol dehydrogenase 10 (all-trans)): Rdh10<trex>/Rdh10<trex> PMID:17473173; Rdh10<tm1.1Ics>/Rdh10<tm1.1Ics> PMID:21930923; Rdh10<tm2Ics>/Rdh10<tm2Ics> PMID:21930923; 1 more
- Pigq (phosphatidylinositol glycan anchor biosynthesis, class Q): Pigq<tm2b(EUCOMM)Wtsi>/Pigq<tm2b(EUCOMM)Wtsi>
- Alg10 (ALG10 alpha-1,2-glucosyltransferase): Alg10b<tm1.1(KOMP)Vlcg>/Alg10b<tm1.1(KOMP)Vlcg>
- Tbx20 (T-box 20): Tbx20<em1(IMPC)Mbp>/Tbx20<em1(IMPC)Mbp>
- Uqcc3 (ubiquinol-cytochrome c reductase complex assembly factor 3): Uqcc3<em1(IMPC)Bay>/Uqcc3<em1(IMPC)Bay>
- Aldh1a2 (aldehyde dehydrogenase family 1, subfamily A2): Aldh1a2<grim>/Aldh1a2<grim> PMID:22319578
- pal: pal/pal PMID:21305688

Further genes annotated to more specific terms (28):
Pax3, Gbx2, Gata3, Csnk2a1, Ptch1, Apaf1, Eya1, Wt, Chd7, Mafb, st, Fbln1, Chrd, Vangl2, Fgf3, Foxc2, Hesx1, Lmo4, Grb2, Fgfr2, Shh, Gli3, Tcof1, Six1, Lmx1a,
Tbx1, Dlx5, Csk
